cellular response to glucose starvation
Canis lupus familiaris, Gene Ontology annotations

Any process that results in a change in state or activity of a cell (in terms of movement, secretion, enzyme production, gene expression, etc.) as a result of deprivation of glucose.

Identifier: GO:0042149
Parent terms: is a cellular response to starvation
Aspect: biological process
Evidence codes: IBA biological aspect of ancestor; IEA electronic annotation

Genes annotated directly (5):
- NUAK2 (NUAK family kinase 2): involved in, IBA; IEA
- PRKAG2 (protein kinase AMP-activated non-catalytic subunit gamma 2): involved in, IBA
- PRKAG3 (protein kinase AMP-activated non-catalytic subunit gamma 3): involved in, IBA
- PRKAA2 (protein kinase AMP-activated catalytic subunit alpha 2): involved in, IBA; IEA
- PRKAG1 (protein kinase AMP-activated non-catalytic subunit gamma 1): involved in, IBA

Genes annotated directly: involved in, IEA (25):
ASNS, ATF4, ATG14, AXIN1, EIF2AK3, FOXO3, HSPA5, ITFG2, KICS2, KPTN, MYBBP1A, NFE2L2, PIK3C3, PIK3R4, PLIN2, PLIN3, PMAIP1, PRKAA1, PSENEN, RRP8, SESN2, SESN3, STK11, SZT2, YWHAG
